# IRF8 (interferon regulatory factor 8)

Organism: Homo sapiens
Source: ChEA3 tissue library, liver
Content: genes co-expressed with the factor in samples of this tissue

Co-expressed genes (299):
IL16, GIMAP6, TIGIT, CD3E, ACAP1, CCL3, AOAH, KLRB1, DUSP1, TOMM20P2, NLRC3, EOMES, ALOX5AP, ARHGAP9, LAT2, IKZF3, RCBTB2, IL2RB, CD160, CCL4, RNF125, PTPRC, RASAL3, RASSF5, ARHGAP30,
LPXN, KLRK1, PTGDR, PTPN22, TRBJ1-5, DENND2D, SASH3, SLAMF7, FCMR, TRBC1, TMC8, PRKCH, RP4-742C19.12, LAX1, PSTPIP1, CYTIP, KLRF1, CLEC2B, COLQ, LCK, ID2, CXCR6, TAGAP, ARAP2, PARVG,
CD244, ZFP36, LCP2, TRAF3IP3, TRGV7, RBL2, RP11-277P12.6, PTGER4, GZMK, SLAMF6, CD300A, PYHIN1, PIK3CD, RGS1, CD2, SKAP1, GIMAP7, CD96, GPR171, SEPTIN1, SLC4A10, ADRB2, TRGC2, DUSP2, PTPRCAP,
FOS, ITGAL, KRT73, PVRIG, TRGV9, FTH1P22, GIMAP1, MATK, TRGV10, FASLG, RP11-23J18.1, TRGV8, IRF1, STAT4, KLRC1, SLA, PARP8, APOBEC3G, MYBL1, GSAP, NCR1, GZMA, TRBJ1-6, CCL4L2, LY9,
NFKBIA, TRGC1, ARHGAP45, RP11-402J7.2, JAKMIP1, CD69, PIK3R5, TRBJ1-4, CD247, TRBJ1-3, TRDC, CMC1, SIGLEC7, TBC1D10C, FYN, TXK, LCP1, TNFSF8, ITK, TYROBP, RHOH, FGD3, ARID5A, BTG1, SAMD3,
PNRC1, SIGLEC17P, RASGRP1, UBASH3A, IGHV1OR15-1, RP11-294C11.4, FGR, SH2D1B, RCSD1, GBP5, KLF6, PTPN4, TMIGD2, SYTL3, RP11-1094M14.8, TRBJ1-1, YPEL1, CSRNP1, GIMAP1-GIMAP5, KLRD1, ADGRE5, HCLS1, PITPNC1, TRBJ1-2, CD53,
KLRG1, CORO1A, IPCEF1, IFNL1, MYO1F, AC013264.1, SIPA1, RP11-686D22.10, CXCR4, SCML4, NR4A2, RP11-1094M14.7, CTD-2320J21.1, ZFP36L2, TRAT1, THEMIS2, LSP1, RAC2, XCL1, BCORP1, TRGJP2, SPRY2, DEF6, CD38, RP11-182I10.2,
SYK, SH2D1A, RP4-738P11.4, ERN1, RP11-452K12.6, GZMOP, IL23R, IER2, HNRNPA1P70, TRAJ48, C1orf162, JUNB, FCRL6, IL12RB2, GVINP1, ETS1, IL10RA, GIMAP4, STK17A, RP11-167N4.4, TOX, CARMIL2, ABI3, SLFN12L, MAP4K1,
GPR174, MAT2B, CCR5, SRSF7, TRDJ4, TRBJ2-3, SMAP2, PPP1R15A, TRDJ1, NCR3, SRSF5, ARHGAP25, ST8SIA4, DOK2, CCR1, GFOD1, CARD17P, GIMAP5, ITGB2, CTC-550B14.10, TRBJ2-4, CYRIB, RP11-705C15.2, LINGO3, GNGT2,
HCST, CCDC69, PTPN6, ZNF831, TRGJP1, BTBD6P1, RASA2, CST7, KLRC3, BET1P1, PLCL2, TRBC2, SIRPG, IL2RG, IKZF1, TRBJ2-2P, CCDC88B, DENND1C, CYTH4, GZMM, PWWP2AP1, RP11-1252D15.1, XCL2, RPL29P29, STK10,
CLNK, NKG7, GPR68, ICAM3, RUNX3, CDK5R1, CLDND1, TRBVA, CYRIA, HSH2D, RPL38P4, SH2D3C, PPP1R16B, GNG2, HMGB3P32, AC004824.1, AC004824.2, KIR2DL4, INPP5D, PIK3IP1, SNX20, IFNG, CYFIP2, H3-3B, RASSF1,
FCRL3, KLRC4, ZBP1, KLRC2, TRAJ43, INPP4A, BTG2, TRBVB, JAK1, RP11-693N9.2, P2RX5, IL18R1, SUN2, GFI1, WBP1LP1, MBP, RP11-848P1.7, E2F3P1, CD7, FCER1G, IFITM1, FSD1, TRAJ49, PLCB2
